# borate efflux transmembrane transporter activity

Organism: Rattus norvegicus
Source: Gene Ontology annotations
Aspect: molecular function
Evidence codes: IEA electronic annotation; ISO sequence orthology

Enables the transfer of borate from the inside of the cell to the outside of the cell across a membrane.

Genes annotated directly (1):
- Slc4a11 (solute carrier family 4 member 11): enables, IEA; ISO

Identifier: GO:0080139
Parent terms: is a efflux transmembrane transporter activity
